# adventitious root development

Organism: Arabidopsis thaliana
Source: Gene Ontology annotations
Aspect: biological process
Evidence codes: IBA biological aspect of ancestor; IEA electronic annotation; IGI genetic interaction; IMP mutant phenotype; TAS traceable author statement

The process whose specific outcome is the progression of adventitious root over time, from its formation to the mature structure. Adventitious roots are post-embryonic roots that develop from the plant shoot.

Genes annotated directly (7):
- CYP83B1 (cytochrome P450, family 83, subfamily B, polypeptide 1): acts upstream of or within, TAS PMID:16377752
- PIN1 (Auxin efflux carrier family protein): acts upstream of or within, IMP PMID:36398993
- AGO1 (Stabilizer of iron transporter SufD / Polynucleotidyl transferase): acts upstream of or within, IMP PMID:15829601
- WOX12 (WUSCHEL related homeobox 12): acts upstream of or within, IGI with WOX11 PMID:24642937 | involved in, IEA
- SUR1 (Tyrosine transaminase family protein): acts upstream of or within, TAS PMID:16377752
- WOX11 (WUSCHEL related homeobox 11): acts upstream of or within, IMP PMID:24642937 | involved in, IEA
- ARF17 (auxin response factor 17): acts upstream of or within, IMP PMID:15829601 | involved in, IBA

Identifier: GO:0048830
Parent terms: is a root development
